Organism: Drosophila melanogaster
Source: Gene Ontology annotations
Aspect: biological process
Evidence codes: IBA biological aspect of ancestor

Genes annotated directly (1):
- Dhdds (Dehydrodolichyl diphosphate synthase subunit): involved in, IBA

GO term: polyprenol biosynthetic process
The chemical reactions and pathways resulting in the formation of polyprenols, prenols with more than 4 isoprenoid residues, which may be all-trans, or a mixture of cis and trans.
Identifier: GO:0016094
Synonyms: polyprenol anabolism; polyprenol biosynthesis; polyprenol formation; polyprenol synthesis
Parent terms: is a isoprenoid biosynthetic process; is a polyprenol metabolic process; is a alcohol biosynthetic process
